Organism: Homo sapiens
Source: miEAA, GO Annotations indirect mature

microRNAs (37):
hsa-miR-6754-5p hsa-miR-6748-5p hsa-miR-4683 hsa-miR-620 hsa-miR-3665 hsa-miR-4483 hsa-miR-4781-3p hsa-miR-1293 hsa-miR-6766-5p hsa-miR-363-5p hsa-miR-6134 hsa-miR-4441 hsa-miR-6769b-5p hsa-miR-6808-5p hsa-miR-3154 hsa-miR-5196-5p hsa-miR-541-3p hsa-miR-7515 hsa-miR-26b-5p hsa-miR-9500 hsa-miR-1270 hsa-miR-506-5p hsa-miR-6893-5p hsa-miR-6756-5p hsa-miR-4747-5p
hsa-miR-654-5p hsa-miR-211-3p hsa-miR-4690-5p hsa-miR-6769a-5p hsa-miR-3127-5p hsa-miR-940 hsa-miR-3185 hsa-miR-6745 hsa-miR-6880-5p hsa-miR-4736 hsa-miR-6757-5p hsa-miR-4270

microRNA set: medium-chain fatty acid omega-hydroxylase activity (GO:0140981)
